Gene set: ubiquilin
Species: Homo sapiens
Database: Harmonizome dataset GeneRIF Biological Term Annotations
Set type: biological term
Association: gene-biological term associations from literature-supported statements describing functions of genes
Measurement: association by literature curation

Genes (11):
- EPS15 (epidermal growth factor receptor pathway substrate 15)
- HERPUD1 (homocysteine inducible ER protein with ubiquitin like domain 1)
- PDIA2 (protein disulfide isomerase family A member 2)
- PSEN1 (presenilin 1)
- PSEN2 (presenilin 2)
- UBQLN1 (ubiquilin 1)
- UBQLN2 (ubiquilin 2)
- UBQLN3 (ubiquilin 3)
- UBQLN4 (ubiquilin 4)
- UBXN4 (UBX domain protein 4)
- VCP (valosin containing protein)
